Diabetic Nephropathy
Homo sapiens, Enrichr library DisGeNET

Set type: genes associated with a disease
Resource: https://www.disgenet.org

Genes (559):
MARCHF3, ABCA1, ACACB, ACE, ACE2, ACTG2, ACTN4, ACVRL1, ADAM10, ADAM17, ADAMTS13, ADD1, ADD2, ADH1B, ADIPOQ, ADM, AGER, AGT, AGTR1, AGTR2, AKR1A1, AKR1B1, AKT1, ALB, ALDH2,
ALOX12, ALPK1, ANG, ANGPT1, ANGPT2, ANKRD1, AOC3, APLNR, APOA5, APOB, APOC1, APOC3, APOE, APOL1, AQP1, AQP2, AQP5, ARRB1, ARRB2, ATF6, ATM, ATP5F1B, ATP6AP2, AXIN2, AXL,
BASP1, BCL2, BCR, BEST1, BGN, BMP2, BMP4, BMP7, BRD2, CALCRL, CALD1, CARS1, CASP12, CAT, CAV1, CCHCR1, CCL2, CCL20, CCL5, CCN2, CCR1, CCR2, CCR5, CD2AP, CD36,
CD44, CD59, CD74, CDC42, CDH2, CDKAL1, CDKN1A, CDKN2A, CETP, CIC, CNDP1, CNDP2, CNKSR3, CNR1, COL1A2, COL4A1, COL8A1, COL8A2, COX8A, CREB1, CREM, CRISP2, CRMP1, CRTC1, CST3,
CTNNB1, CTSB, CUBN, CUL5, CXCL10, CXCL11, CXCL8, CXCL9, CXCR4, CYBA, CYBB, CYP11B2, CYP24A1, CYP27B1, CYP2R1, CYP4B1, DAPK2, DBA2, DCN, DCTN4, DDAH1, DDAH2, DDOST, DECR1, DEFA1,
DEFA3, DENR, DGKH, DIANPH, DKK1, DNM1L, DOT1L, DPP4, DRD3, E2F1, EBI3, ECE1, EDA, EDN1, EGF, EGFR, EHMT1, ELMO1, ENG, ENPP1, ENTPD1, EPHX2, EPO, ERBB4, ERRFI1,
ESM1, ESR1, ETS1, EZH2, F5, FABP1, FABP4, FASLG, FGF13, FGF2, FGF21, FHL2, FLT1, FN1, FN3K, FNDC5, FOXC1, FOXO1, FOXP3, FRMD3, G6PD, GABPA, GAS6, GCG, GCK,
GDF15, GFPT1, GFPT2, GH1, GHR, GHRL, GIPR, GJA1, GLIPR2, GLP1R, GORASP1, GPX1, GPX4, GRAP, GREM1, GSK3B, GSTM1, GTF2H1, HAVCR1, HBA1, HCCS, HCN1, HDAC4, HES1, HFE,
HGF, HHEX, HIF1A, HLA-DRB1, HMCN1, HMGA2, HMGB1, HNF1A, HNF1B, HNF4A, HP, HPGDS, HPSE, HSD11B2, HSPA1A, HSPA1B, HSPA4, HSPA5, HSPG2, HTR2A, HYOU1, IAPP, ICAM1, ID2, IDE,
IDUA, IGAN1, IGF1, IGF2, IGF2BP2, IHG1, IL10, IL15, IL17A, IL17B, IL18, IL18R1, IL1A, IL1B, IL1RN, IL20, IL6, IL6R, INPPL1, INS, INSR, IPCEF1, IQGAP1, IRS2, ISYNA1,
ITGA1, ITGB3, JAG1, JAK1, JAK2, JUN, KCNQ1, KDR, KHDRBS1, KIRREL1, KL, KLF2, KLF6, KLK1, KMT2A, KNG1, KRT16, LAMB2, LCN2, LEP, LGALS3, LIMK2, LIN28A, LIPC, LMNA,
LPA, LPL, LRP5, LRP6, LRRC7, LTA, LTBP1, LYZ, MAP2K2, MAPK1, MAPK14, MAPK3, MAPK8, MARK2, MBL2, MBL3P, MCAM, MDK, MEP1B, MGP, MIF, MIR1207, MIR126, MIR130B, MIR145,
MIR146A, MIR192, MIR199B, MIR21, MIR210, MIR23B, MIR25, MIR27A, MIR29B1, MIR29B2, MIR30C1, MIR30C2, MIR377, MIR93, MIRLET7B, MIRLET7C, MLXIPL, MLYCD, MMP10, MMP12, MMP2, MMP24, MMP3, MMP7, MMP8,
MMP9, MMRN1, MOK, MPO, MRTFA, MT-CO1, MT-TT, MTG1, MTHFR, MUC1, MYH9, NAT2, NCALD, NCF1, NCK1, NELFE, NFAT5, NFE2L2, NFKB1, NLRP3, NOD2, NOS1, NOS2, NOS3, NOTCH3,
NOX1, NOX3, NOX4, NOX5, NPHS1, NPHS2, NPPA, NPPB, NPY, NR0B2, NR1H3, NR1H4, NR3C2, NSA2, NTRK1, NUAK1, NUP62, PACSIN2, PCSK1, PDGFA, PFKFB2, PGR-AS1, PICK1, PIK3CA, PIK3CB,
PIK3CD, PIK3CG, PIK3R1, PIK3R2, PITX2, PKD1, PLEKHH2, PLEKHO1, PLG, PNO1, PNPLA2, PON1, PPARA, PPARD, PPARG, PPARGC1A, PPIG, PPP1R8, PRH2, PRKCA, PRKCB, PRKCE, PRKCSH, PRMT1, PROC,
PRSS1, PRSS2, PRSS55, PSMD9, PTBP1, PTEN, PTGDS, PTGS1, PTGS2, PTH, PTHLH, PTK2B, PTPN1, PTPN6, PVT1, RAB38, RAMP2, RAPGEF5, RB1CC1, RBMS3, RBP4, RELA, REM1, REN, RENBP,
RIMS2, RMDN1, RMDN2, RMDN3, ROCK1, ROS1, RPL36A, RPS19, S100A8, S100A9, SAA1, SAA@, SASH1, SCAF4, SCAF8, SCD, SCNN1G, SDC2, SELENBP1, SELL, SELP, SEMA3A, SEMA6A, SERPINB2, SERPINE1,
SERPINF1, SFI1, SGK1, SHBG, SIRT1, SLC12A3, SLC22A2, SLC22A3, SLC22A6, SLC22A8, SLC2A1, SLC2A12, SLC2A2, SLC33A1, SLC5A2, SLC5A4, SLC9C1, SLPI, SMAD1, SMAD5, SMAD7, SMN1, SMN2, SMURF2, SNAI1,
SNRNP70, SOD1, SOD2, SORBS1, SORD, SOS1, SPARC, SPHK1, SPINK1, SPP1, SPZ1, SQSTM1, SRRM2, ST3GAL4, STAT1, STAT3, STAT5A, STAT5B, SUMO4, SYBU, SYK, SYT1, TALDO1, TBC1D31, TCF7L2,
TFG, TFPI, TGFA, TGFB1, TGFB2, TGFB3, TGFBI, TGFBR1, TGFBR2, THBD, THBS1, THG1L, TIMM44, TIMP1, TIMP2, TIMP3, TINAG, TKT, TLR2, TLR4, TNF, TNFAIP1, TNFAIP8, TNFRSF11B, TNFSF10,
TPD52, TRDN, TRPC1, TRPC6, TSC22D1, TSPYL2, TXN, TXNIP, UCP1, UCP2, UCP3, UMOD, UNC13B, UTRN, UTS2, UTS2R, VASH1, VCAN, VDAC1, VDAC2, VDR, VEGFA, VPS51, VWF, WFS1,
WNK1, WT1, XBP1, XYLT1, XYLT2, ZEB2, ZFP36, ZGLP1, ZNF410
